Transcription factor: ZFP28 (ZFP28 zinc finger protein)
Species: Homo sapiens
Database: ChEA3 tissue library, fibroblast
Content: genes co-expressed with the factor in samples of this tissue

Co-expressed genes (300):
GLUD1P6, CTD-2533K21.1, MRPL35P1, API5P2, EIF4EBP1P1, RP11-510N19.2, RP11-118B18.3, PRR13P1, RP11-298A10.1, ZNHIT1P1, RP3-525L6.2, FCF1P1, HSPD1P18, GCK, CTD-3107M8.1, RPL21P38, GPAA1P1, AC079807.1, RPEP4, AC021021.1, RP11-631M6.3, AC073410.1, AKIRIN1P2, AC009238.6, CTA-292E10.7,
RPS23P5, RDH10, RP11-532F6.2, ANAPC4, HMGB1P30, RP4-682C21.2, GAPDHP45, BBS2, PYY, CTD-2021A8.2, CFL1P5, RP4-631H13.6, FTLP4, MTCO3P38, FKBP1AP3, PPP1R17, AL662852.1, AL929561.1, BX248413.1, CR388407.1, CR547123.1, CR933783.1, RP11-90P5.1, AC083875.2, RPL5P13,
UBASH3A, MFAP3, PTRH2, ZNF480, RP11-402J6.3, ELOCP21, PTPRO, AC006461.2, SMC1B, ZNF542P, MSH3, ZNF223, OR7E24, RNF144B, HLA-DPA1, AP002381.2, RP11-368P15.1, DIP2C-AS1, RBBP4P3, TRIM61, RP11-51L5.2, KATNBL1P6, SLC10A7, HIGD2B, EPHA6,
AC003989.3, AP000351.3, APAF1, POLK, EEF1DP2, CTD-2207L17.1, RP11-23J9.7, PHLPP2, ADAT2, MTND6P32, EXOSC3P1, RPEP1, PTPRN2, ALG11, MMAA, RAB5CP1, TLR6, SMIM10L2B, DHX32, RP11-404K5.2, CTD-2372A4.1, SLC25A12, RAB3GAP1, ZNF235, TUBGCP4,
CPEB4, NF1, RP11-274B21.3, MID1, ZNF804A, WDR11, RP1-164F3.8, AGKP1, RPL21P32, RPL39P36, FBXO3, WRN, FAM151B, TARDBPP1, NDUFB1P2, CCDC146, BRAP, ZNF880, RP11-278L15.4, RP1-130L23.1, RP11-393N4.1, ZKSCAN8, MRE11P1, RP11-404G16.2, RP11-182I10.1,
MICOS10P2, KRTAP1-5, ZNF841, LMAN1, DNAJC19P9, MTCO3P7, TMTC2, AFF1, TMEM50B, TAS2R19, SFTA3, RSPH14, RP11-501C14.7, PDE4B, RP11-366M4.11, OR2D3, ANKHD1-EIF4EBP3, RNF139, PA2G4P4, ZNF30, GPR162, RP11-6B19.3, RP1-169K13.3, RP11-296O14.1, LMBRD2,
AC006116.27, TIMM9P2, AC109631.1, NCOA7, DYNLL1P6, RP11-360D2.2, RP11-654E17.2, HCFC2, TBX18, RP11-113C12.4, TSTD2, NF1P8, TMEM184C, RP11-760D2.13, CILK1, CTD-2010I16.1, RNF169, CCNT1, MTATP6P17, RP11-8P13.1, RAB42, DUSP8P5, OLR1, SCHIP1, HSPE1P22,
AKR1B1P6, MSTO2P, CLPS, SERPINE3, ZSWIM5P2, GRAMD1C, MICU3, SAMTOR, EPC2, EPS15, UBR3, PRKCI, WDR48, DYNLL1P4, TRPC4, KLHL28, ZFYVE1, FIGN, EIF4G3, NTF3, ZNF229, ELSPBP1, CTSL3P, RP11-158I9.1, KLF12,
AC011816.1, HNRNPA1P33, OSBPL2, RP4-607J2.1, RP11-77I22.4, ZBTB34, MSL2, RRN3, STAM2, RPL7P53, COPB1, RAB7B, GOLGA6L4, ZNF559, OR1Q1, CLCN5, UBE2D3P2, NCOA3, MTND4P9, NOX1, RP3-466I7.1, TMEM106B, STX6, PMS2, CISD1P1,
RP1-315G1.1, DMXL1, RP1-228P16.7, RPL7L1P12, KDM4C, TUFT1, MTCO3P15, PLCB1, DST, PPP1R2, CH17-431G21.1, RP4-791K14.2, RP11-1396O13.1, RP11-34P1.4, SLC22A13, BBS9, MYO1B, HAPSTR1, PKD2, DBIL5P, CTD-2587H24.1, FAM13B, RP11-123J14.1, BBOF1, FAM217B,
RP4-560B9.4, SPAST, SLC38A2, RPS12P5, YTHDF3, DNAH12, ZCCHC4, RP11-126F18.2, SKIC3, RP11-293A21.2, PJA2, EXOC8, ZBTB1, CFAP97, RAP1A, DIPK1A, HNRNPA1P24, AC005539.2, TTC3, TMEM26, AC011998.2, MAPK6P3, LCOR, RP11-1084J3.3, RP4-733B9.1,
CDK5P1, STX12, CDK17, ARID2, DUTP7, SLC30A1, REST, ATP6V1C1, BTBD1, AP000350.6, PELI2, ZBTB11, ELK4, ARHGAP5, MARCHF7, CCSER2, POP1, KBTBD2, YIPF5, RP11-280O24.3, SH3YL1, ZNHIT6, TUBAL3, HYCC1, ASIC4
